Hemophilia
Homo sapiens, Harmonizome dataset DisGeNET Gene-Disease Associations

Link: https://www.disgenet.org/browser/0/1/0/C0684275
Set type: disease
Association: gene-disease associations curated from genetic association studies
Measurement: genetic association by data aggregation from genome-wide association and other genetic association studies

Genes (176):
AASDHPPT, ABCB6, ABO, ABR, ADAM17, ADAMTS5, AGRP, AK3, ALB, AMBP, AMT, APC, APOH, ARLN, ARTN, ASPG, BPI, BRCA1, BTK, C4BPA, C6, CA13, CA6, CALR, CARD14,
CCHCR1, CCL3L1, CCND1, CCR5, CCRL2, CD163, CD28, CD38, CD68, CFTR, CGA, CLTC, COX8A, CPB2, CSF1R, CSF2, CTLA4, CXCL8, DBP, DCXR, DKK1, DMD, DPP4, EBP, EGF,
EIF2AK1, EMD, F10, F11, F2, F3, F5, F7, F8, F9, FCGR2A, FCGR2B, FCGR2C, FCGRT, FGG, FOXP3, FUNDC2, FUT1, G6PD, GAD1, GH1, GP1BA, GPT, GRN, GUSB,
HAL, HAP1, HFE, HIF1A, HLA-A, HLA-B, HLA-DRA, HLA-DRB1, HMOX1, HNF4A, HPS6, HPSE2, ICAM1, ICOS, IFI30, IFNA2, IFNG, IFNL3, IKBKG, IL10, IL1A, IL1B, IL2, IL22, IL2RA,
IL33, IL4, IL6, IMPACT, IRAK3, ISG20, KIT, KRT20, KRT31, KRT7, LMAN1, LRP1, LTF, MAPK9, MBL2, MCFD2, MNT, MRC1, MS4A1, MTHFR, NBEAL1, NFYA, NHS, NT5C2, PF4,
POLE3, PRDX2, PRNP, PROC, PROCR, PROS1, PSMA7, RBM45, REST, RHBDF2, RIOX1, RIOX2, RUMY1, RUMY2, SACM1L, SCLY, SELP, SELPLG, SERPINA10, SERPINA5, SERPINE1, SERPINE2, SLC14A2, SLC4A1, SMN2,
SMUG1, SOST, SOX3, SPRR2A, ST14, STATH, TAL1, TFPI, TGFB1, THBD, TLR4, TNF, TNFRSF11A, TNFRSF11B, TNFRSF1A, TNFRSF1B, TP53, TPT1, TRB, UPF3B, UTS2R, VEGFA, VIPR1, VWF, WDHD1,
ZAP70
